Organism: Homo sapiens
Source: CellMarker 2.0
Tissue: Distal airway
Condition: normal

Marker genes (2):
- NAPSA (napsin A aspartic peptidase): review (PMID 32870817)
- SOX9 (SRY-box transcription factor 9): review (PMID 32870817)

Cell type: Distal epithelial cell, Distal airway
Papers: Contributions of alveolar epithelial cell quality control to pulmonary fibrosis. The Journal of clinical investigation 2020 (PMID 32870817)
